# ME1 (malic enzyme 1) (part 4 of 5)

Organism: Homo sapiens
Source: GTRD 20.06
Method: at least one ChIP-seq meta-cluster of the factor in the promoter, -1000 to +100 bp from the transcription start site

Bound genes, continued:
LSM12, GNAL, CENPE, MRPL52, TRAPPC6B, CEP41, PPAN, CTU1, ENDOV, RNF212B, RPL19P13, CEP135, PRR16, SPRY4, PHF2, ENSG00000280254, ADAM12, APBA2, CNNM4, AMIGO3, RNU4-67P, APOL4, ADH6, DHRS7B, FYCO1,
DPP9, BTBD3, ENSG00000264031, CEP350, LOC105370792, ST8SIA2, WDR59, EIF4EBP3, TNNT2, UNK, ATF7-AS1, LOC124900824, AC004492.1, ZNF850, TSPAN31, SELL, VPS9D1, TSTD1, ENSG00000271526, ASCC3, ADPGK, TBC1D16, CLUL1, KANK1, SNORD30,
ME1, PDIA4, CTBP1-DT, RPL21P74, TRPV6, MECOM, LCAT, CSRNP3, LENG8, APOLTP, HAGHL, FOXK1, MIR574, ENSG00000249967, ENSG00000256742, SNORD42A, ENSG00000234928, PYCR2, KCNMB2, GRTP1, MLH3, PKP3, AL157938.2, GPI, ENSG00000255094,
ENSG00000259068, AL136376.1, MYCBP, AL121759.1, MAK, MIX23, APBB2, AC087289.5, ZNF841, LINC01132, FNDC10, BEST1, AP003064.1, CLSTN2, SLC4A2, LAMTOR5, TMEM192, PACSIN2, LOC107985101, U7, R3HCC1L, SRPK2, SLC68A1, AC009720.1, TRIM39,
SNORD127, CSHL1, VAV3, ENSG00000250071, VGF, ENSG00000170919, TLR3, RPS15P1, DNAJC4, ENPP3, MAST2, PLEKHS1, ZNF639, ENSG00000234626, VPS4A, HLA-DMA, ENSG00000253567, MAP6D1, RPL9, ENSG00000273297, H3P25, CPAP, WHAMM, LINC00989, MIR3181,
OR2I1, RNU6-1073P, ANKRD13B, SMIM5, SERINC3, LIN9, ANO6, ZNHIT1, VPS41, KLKP1, RPL35AP14, TMED4, ENSG00000268889, FRMD6, DHX38, AFAP1L2, FOXRED1, DPYD, RAB3GAP1, GID4, AC020980.1, LCP1, AP2S1, ANKS6, BICDL1,
ENSG00000243593, KCNG1, AC034238.2, POLR3A, APOL6, DLD, GAS2L1, RNU6-426P, NUP50, ENSG00000261487, ZNF236, PFN2, LINC02709, GORAB-AS1, VAPA, BEND7, AP003170.4, EPHA1, PSMB10, ENSG00000262703, CYB561, PCP4, FAM41C, ZBTB2, EXOSC2,
TMPRSS13, MIR4494, SDHD, ENSG00000225067, LINC01074, FAM135A, ZNF714, ENSG00000259060, ENSG00000261234, FAABTP, COMMD5, SPTSSB, ETV4, ENSG00000267623, OSTCP2, LRRD1, ENSG00000240121, MLPH, ENSG00000283151, AC116003.3, TRMT1L, RRBP1, SPECC1, SYF2, NBPF1,
FHL1P1, NPHP3-ACAD11, LINC01694, ZXDA, ENSG00000226352, ZNF628, LOC124904890, NDRG1, ZNF232-AS1, SESN3, EBAG9, PXDN, NRBP2, LSM10, PSTK, TTF1, ESPNL, RNVU1-21, LINC02160, SERTAD3, ENSG00000176222, CUX1, LRRC23, PEX16, PSMD8P1,
TANGO6, APP, TMEM115, ENSG00000226445, MYT1L, REEP5, POLR2G, DNAJC11, SNAP25-AS1, DNAJB1, GFRA2, RAB23, IP6K1, SEC14L1, GOLGA7, TTC39B, SDF2L1, NDST4, ZNF326, C10orf105, GALNT7-DT, H2AX, POLD1, IFRD2, MFSD12,
FAXDC2, SNTB2, AC015845.2, MIR4669, ENSG00000273637, C2CD2, CLBA1, ENSG00000227141, RIPK4, CTTN, LINC02115, DMKN, AP001599.1, ATP5IF1, NENFP1, CYP27B1, ENSG00000272162, SNORA52, ENSG00000145075, AC020765.2, PLD1, UGT1A6, SLCO5A1, RPL9P14, VDAC1,
ENSG00000263884, GPAM, SIRT1, AF233439.2, AL451127.1, MIR320A, LINC02790, IBTK, AC091163.1, SH3BGR, NRAS, GLRX, ENSG00000231700, PLP1, SLC35A4, ENSG00000278621, ENSG00000264630, G2E3, LINC02965, ZFAND2A, HFE, ENSG00000217801, ZNF22-AS1, RNA5SP195, ENSG00000279602,
RPS20, USP49, THOC1, SLC35B2, TUG1, COMMD1, ZNF559, SELENOK, NPDC1, CCDC6, TMEM223, TATDN1, HCG18, RFX4, SERGEF, TRBV23OR9-2, GP2, AUP1, ENSG00000235819, LINC02276, NR1H3, SHOX2, LRRC8B, IGDCC4, TNFRSF10C,
SMS, FAM193B, ENSG00000250576, ENSG00000224361, ENSG00000254860, NDUFV3, LOC388282, GVQW3, TM7SF3, NDUFAF3, GOLM1, THBS3-AS1, LINC00612, FFAR3, ZNF25, LINC00877, COX14, CHIA, ENSG00000237331, AC098934.4, BIN1, ANO4, SARS1, LOC124900516, LOC101927687,
DNHD1, MTCH1, POMGNT2, RBM25, UNC119, RUBCNL, MRPL3, MMACHC, ENSG00000279122, ARFIP2, ENSG00000116957, DNMT3A, ENSG00000236944, EPDR1, YY1AP1, IL1R1, IFT74, MTPAP, PANK1, OVOL2, MRPS18A, ZNF784, UBE2I, LINC00659, NR1H4,
LLGL2, LOC101928628, ELF2, AC004471.1, RYK, TSSC4, AL133240.1, LINC01366, IL1RN, DDX60L, HSPA13, AP1G2, ELK2AP, AC092687.2, ATP6V1C1, AC005920.3, RBM18, CEMP1, CREB3L1, NOL3, DUS4L, ENSG00000258999, RNU6-800P, KRTAP10-4, AC073896.4,
AC099509.2, TRPC6, TRIT1, AIF1L, TAOK1, MIR4804, ENSG00000250247, ENSG00000249540, ERVK3-1, PLXNB1, RNU7-134P, KRT18P34, ENSG00000168852, DHX15, LRRC56, NDST1, FBXO4, DCXR-DT, FAM174C, RAD51AP2, ENSG00000280067, FLOT1, DTX3L, NDUFB6, TMEM134,
AC092810.3, ISG20L2, RPL21P7, SMG6, SLC25A4, LTBP1, MGP, GPATCH2L, ENSG00000238061, AC067747.1, ACRV1, RUFY3, HSD3BP2, CYBC1, DMXL2, ENSG00000239559, ENSG00000279305, GTSE1, IL36RN, ENSG00000249116, ENSG00000235491, RDH10-AS1, AL031663.3, SCYL3, ZNF16,
PKP2, KLRD1, GGACT, RPS2P6, PRAG1, METTL5, NUDT19, ATP2A2, LOC729732, IL17REL, ERN1, AP3S2, ENSG00000261793, MACF1, VILL, ENSG00000255958, POU2F1, TEN1, KBTBD8, RPL17, LOC100421775, CTNNB1, RPS26P4, ENSG00000270316, ACTR8,
SNX15, SMAD3, PCCB, CEP170, HNRNPCP9, ENSG00000275011, RPP25L, CRACR2B, RPS29P14, ACBD3, CDH13, CRADD-AS1, TRAJ3, PHKA1, ZNF134, TMEM14A, ADSS1, ATP12A, OTUB1, WRNIP1, AKTIP, LRRC52, ODF2L, TRIM41, TMEM9,
PSMD2, PINX1, CWC15, UGT2B28, FAM81A, DNAJC6, ITPR1, LOC100128770, CYTIP, SPRYD3, HGD, ELF1, CMTR1, RN7SL749P, AGT, GALNT18, CHL1, AC242426.2, USP25, RPS10, KRTAP20-2, ENSG00000258674, C11orf65, HAUS4, MIR133B,
STX4, NDFIP1, KRT7, CDK2AP2, EXO1, ENSG00000267150, GTF2F2, AL133304.1, LINC01072, ORMDL3, ADCY3, RNU5E-9P, MAPKBP1, AC007014.2, ASB6, MYH9, GBA1, SENP3, UNC45A, RHOT2, TMEM63A, SNX2, RAB11FIP3, MYRF, TRAF4,
ENSG00000231395, AC022364.1, AL353600.1, HK2, RNF149, ENSG00000224208, AP000879.2, AL353152.1, SPINK5, KCTD21-AS1, ATP5MJ, TELO2, GRAMD4, MINDY1, SYN2, ARHGAP23, HOOK3, CHI3L2, ENSG00000254070, KCNQ4, RASSF10, ENSG00000253266, GPAT3, SGTB, OR7E47P,
ATXN2L, EIPR1, IL1B, AC008164.1, DHX40, SPIRE1, WARS1, WDCP, MIR3174, DIP2C, RPL21P26, SUDS3, IPO5, LPCAT1, CHD2, LOC124902337, AC134312.4, TMEM11, NOLC1, MSRB1, MGA, USP7, LRRC17, WNK1, HSF2,
SLC25A13, ENSG00000233934, TNXB, RECQL4, DNAI3, SFT2D3, PDE1A, PPFIBP1, TAF1A, RAB7A, PCBP3, SPATA24, DHX35, LNCATV, IMPDH2, ANXA11, PTPN6, ENSG00000176510, ANKRD11-AS2, C5, TKFC, AC099554.1, AC008601.1, TBCK, PDIA5,
RSPH4A, SDAD1P1, POLR3B, ENSG00000258957, AC073578.2, ALPK2, ENSG00000228432, VPS36, AL023803.3, DUSP5, TUT7, EXOSC8P1, SFXN1, UBE3A, DNAJC25, SNORA3A, PDGFRA, DHDH, ESYT1, FAAH2, CDC23, RETREG3, HDAC1, WHRN, GNB2,
MIR17HG, NCEH1, NUMA1, COQ10A, LOC107986453, ADGRB3, RNU6-270P, ENSG00000259372, LINC02236, AC004672.2, ENSG00000253535, DMTF1, LINC02846, IMPA1, AC068389.1, LINC01703, GNPNAT1, SERPINE1, RNU6-972P, ENSG00000234927, SHBG, PITPNM3, L3MBTL2, GNS, ACP2,
GNAI1, SHISA9, EXT2, LINC00160, LONRF1, CRISP3, PIAS3, HERC4, NEDD4L, PTGES2, PMS2CL, BCAM, TLE4, NEK3, RPS27, MIR30B, MORC4, RNU6-1195P, OR13J1, TNNC1, PARL, HYAL2, CGRRF1, ZSCAN30, SCD5,
AC092422.1, PPCDC, C5orf46, IQCM, LOC102723701, ACKR3, MEGF11, ZNF2, NPTN, WFDC3, AC093911.1, UBN1, ENSG00000145391, PIGS, ATP10D, IGHV3-21, CBR3, ENSG00000235010, SYNE1, CPLANE2, RPS23, ENSG00000254418, PHLDA3, PROSER2-AS1, ASS1P3,
AC091179.1, SLC7A11-AS1, PITPNB, MIS18A, NT5C3A, ZZZ3, EPN2, HSBP1L1, AL391645.1, COMMD5P1, ENSG00000267162, OVOL1-AS1, SLC35C1, IQCH, KDM2B, RSRP1, SUMO1, CDIPT, OAZ1, IGFL4, ENSG00000235072, PGAP6, LOC107986951, RPL21P116, NEO1,
ENSG00000227181, CD320, ENSG00000279447, RAPGEF1, TUBE1, LINC03146, INTS6L, ANKUB1, GAL3ST2, WFDC6, FREM1, SCARNA18B, DNM2, RPS15AP23, AL592430.2, C19orf48P, PIGU, OGFR, KLHDC8B, CCDC91, FXYD2, LINC01490, ZNF232, UTS2, NID2,
FAM151B, ENSG00000257302, ENSG00000234261, NUP85, TUBBP6, RNU6-1008P, NFYC, TIMM13, ENSG00000229325, LINC02762, AASS, KATNA1, STEAP1, RPIA, LATS1, VPS33B-DT, ENSG00000254779, TMEM218, MIR2116, EPS8, LRRC59, CHP1, TJAP1, IL6R-AS1, CDV3,
MIR548AP, SLC38A4-AS1, CPNE3, JAKMIP1, AC012081.1, SNX27, CCDC51, HOATZ, ENSG00000260455, ZNF410, NOP9, BUB1B, ADORA1, UCK1, NHLRC4, AC009262.1, ENSG00000250195, ENSG00000278987, DNTTIP1, AC019254.1, MIR657, INPP4B, JUND, LINC02352, PSMC6,
CLTB, GGA1, IFT70A, FLT3LG, SNCG, ZNF670-ZNF695, TYRP1, TNFRSF10A, USP11, ENSG00000241022, ATP5MK, RN7SL494P, RARS1, RPL32P22, PITHD1, MIR3622B, ENPP5, RN7SKP223, AKR1C4, C4orf51, CDC42EP4, AP000786.1, ENSG00000231397, ADRA2A, SEC14L5,
JOSD1, PTH1R, AC135178.4, METRN, NCOA4, PFKFB2, LRATD2, KCNN1, AC051619.7, ENSG00000239405, SRRT, BRME1, RNPEP, RCN2, CRACDL, PKMYT1, DCAF13, ENSG00000279939, RASA3, MYL11, RFX5-AS1, ENSG00000230570, MYO3B-AS1, AC008395.1, ENSG00000280151,
ENSG00000251508, ISYNA1, CNN2, AC009061.1, DSC2, ENSG00000279357, RPL30, ARRDC3, AL157400.3, TET3, RTTN, TTYH1, NUP210L, RNU6-1196P, AP2M1, LINC02324, CTNND1, CXCL9, SMYD2, RPL10P7, ENSG00000281676, DNAAF9, PGC, CNP, ZCCHC24,
TACR1, AC012588.1, RYR2, PIP5K1A, SLC25A19, PHACTR1, TEX55, BAIAP2, CFAP221, AL138478.1, LRRC8C-DT, THAP1, EFCAB14, IL40, MYCN, STEAP2, PDCD6IP-DT, LINC02951, MYO1D-DT, SMCHD1, XKR3, ZFP28, IFNGR1, KLHL28, EFR3B,
GBE1, MASP1, FOXJ2, LINC01339, NECTIN4, NELFE, ENSG00000260622, AL591167.1, RALGAPA2, EIF3I, ZNF264, PDSS2, PARM1, C4orf33, SH3D19, RPL26P29, DNAJC5, TRIP12, CNDP2, DEPDC1B, CDC7, RMP64, TM2D2, TARDBP, CSRNP2,
ENSG00000260565, OR5M1, RAD51B, RIMOC1, MLF1, ZDHHC11, SFSWAP, PDGFRB, ENSG00000258623, AP003392.4, AC021860.1, SMG1P5, TMCC3, ENSG00000280394, SERPINB11, ENSG00000239238, LINC02230, RHEBL1, MIR6737, KCNC2, AC023137.1, SCARNA18, LRRC4B, DYRK1A, NMRAL2P,
ENSG00000230046, AP001005.3, MIR3189, SEC23A, RABGGTA, EPB41L2, SNORD71, NDUFS2, PCLAF, ENSG00000279559, STAP2, FAM234A, FAM117A, SUGT1P1, ENSG00000277583, ADH1C, SAMD15, AC106858.1, RBM39, TLE6, SLC7A6, GOLM2, AZIN2, ESRP1, MIGA1,
AL645465.1, RNF141, LINC02611, ENSG00000167807, ENSG00000245468, CXCL1, MT-TR, AP000944.1, LINC01864, CCNE1, TMEM51, PLRG1, HSD11B2, ENSG00000250411, PPTC7, DNAJC1, AC106028.2, POU5F1P6, U2AF1L4, AC022007.1, MIR3945, AJAP1, AQP4-AS1, LOC124904721, AL357033.3,
ENSG00000261606, OXCT1, DCAF6, SREK1, RNA5SP371, LOC100420983, FAIM, RPL36AP27, ASXL3, MEN1, STARD6, ENSG00000263370, ENSG00000274813, ST3GAL3, CKLF-CMTM1, NUP107, DNAJC13, LYN, ENSG00000276309, PHTF2, KLF15, NDRG2, ERGIC3, IKBKB-DT, PPARGC1B,
LOC124902752, ENSG00000234142, DNAAF4, TEF, SLC12A7, RNU6-502P, MPRIP, IL36G, ENSG00000272822, ZFP30, AL080317.1, ZNF331, PSMD4, PREB, ENSG00000244331, TMEM64, AC018521.7, CFAP119, C3orf36, COL13A1, SLC66A3, SLC16A14, ENSG00000223812, ARMCX6, ENSG00000261303,
ENSG00000203546, LOC124902629, RIMS4, FKRP, ASL, MIR659, SLC4A9, RNU2-19P, VASP, HSD17B1-AS1, AFAP1, SUCLA2, DZIP1L, HPRT1, AC127522.1, RIC8A, RAPGEFL1, MIR181D, AC013549.3, ENSG00000260249, CCSAP, CENATAC, ATP6V0A4, NVL, SMDT1,
RN7SL423P, EIF1, ENSG00000267396, DSCAM-AS1, CLASP1, ENSG00000270982, SLC11A2, TIPE2, UNC13D, KCNIP3, ATG2A, NCOA3, PSMG1, MAMLD1, ABHD6, LINC00615, ACSF3, BCL6, DEGS1, GCGR, PLGRKT, BTBD8, PAIP2, AC133961.1, BCL2L12,
ADGRA3, FNTB, ENSG00000236200, ISX, ZNF365, AL359195.1, DIAPH1, STMP1, RANBP17, PRRG2, ENSG00000181135, PLAGL1, ENSG00000162840, SNORA63B, RFX3, TFRC, LINC01003, CNTLN, PAK4, RNU7-70P, UBE2J2, EHF, C1orf226, AC004461.2, AC104564.5,
CHRNA9, LIMD1, PDE4B, ZDHHC7, ZNF343, TUBGCP3, CALM1, ENSG00000234076, MIR4678, TUBB8P1, ARHGAP28, CAMK2G, DUS2, TAF2, SLC7A11, MYO1D, ENSG00000183308, OLAH, PPIF, AL008635.1, SLC15A2, SP6, ENSG00000241067, ACTN1-DT, HAO1,
AP001094.2, ENSG00000255749, LINC03014, PCBP1-AS1, RNF227, ZDHHC16, HAS3, MCM7, CWC25, PLS3-AS1, USP16, IGHV3-49, SCAT2, ENSG00000224322, TAF4B, TRPM2, MSH5, LOC124902062, CCDC15, IQGAP1, AHSA2P, GPX3, ENSG00000251455, ENSG00000242390, FNDC3B,
C16orf46, PPIAP17, ENSG00000277192, DNAJC21, MMP21, FAM217B, ENSG00000237643, ENSG00000263013, LOC102724087, COA7, LRRC26, SCAT8, LTC4S, SPRED2, SLC22A23, ENSG00000227245, ENSG00000260910, RNU7-159P, PRSS27, PGAM1P11, GGCT, LINC02056, SETD4, ENSG00000225138, CERS5,
MCRS1, CFAP20, ENTREP1, ENSG00000252139, CDH15, FHAD1, AMIGO1, ENSG00000232059, SH2B1, DYNLRB2, SAR1A, ATPAF1, AC020934.2, IRF7, GSR, MIR190B, LMF1-AS1, RNA5SP146, TEK, ABAT, AC130650.1, MTG1, N4BP2, LINC02609, HMGB1P36,
NPHP3, AC013509.1, RTN3, WIPF1-AS1, RITA1, GNB1, SPATA17, RUNDC3A, ALDOC, HOXA6, ZDHHC2, RNU1-58P, SMIM29-AS1, ECHDC3, RETNLB, MUC1, HEBP2, CPEB2-DT, CTNNBIP1, PGBD2, SLC9C2, SORT1, ZNF468, ENSG00000263212, MAT1A,
ENSG00000257345, ENSG00000232046, RGS6, ENSG00000275980, AC002310.4, MIR365BHG, FIBP, AL034548.1, GALNT2, ZNF568, MARCHF3, RARB, TLN2, AC007527.1, DLK2, KLHL20, ACADS, ACCS, MARCKS, STON2, HSD17B2, ENSG00000238199, MYG1-AS1, GSTP1, CRYGS,
LAMA1, CRY2, RAD21, RAET1L, ENSG00000255539, C19orf47, ENSG00000267740, DIO2, ANKFN1, SHROOM3, DOLK, SMIM20, SLC6A17-AS1, TIGD3, PYROXD2, AC009102.2, ENSG00000267179, B3GALT2, PPP2R5A, ENSG00000270321, METTL8, CLIC1, SELENOH, SPATS2L, BMP4,
MITF, LINC00974, AC009831.1, CCDC85B, COX17, ENSG00000214546, HLA-DMB, SAAL1, PDE7B, AC021818.1, KRIT1, SNORA71D, FENDRR, ANGPTL4, TRIM37, MTHFD2L, ENSG00000256953, LINC00869, ATP2A1-AS1, ZNF101, VCF2, CDKN2AIP, CASC11, TTC39C-AS1, CRISP2,
RNA5SP45, LRRTM3, RNA5SP147, FERMT1, AC092069.1, ASB16, SOCS6, BRCA1, LIN54, ARHGAP18, MAP4K3, YIF1B, SATB2-AS1, AC127496.5, CCDC57, EDRF1-DT, GCHFR, MTUS1, SEPTIN11, FCHO2, PTGR3, ACTG1P25, MT-TG, ENSG00000236180, FARP2,
NOP58, AL606970.1, RBM22, DMPK, LRP4, HDAC11, OR6U2P, MACROH2A2, SEMA4B, MR1, SPOP, ABLIM3, RNU6-351P, LINC00907, ATF7-NPFF, ENSG00000255339, ENSG00000130703, ARAP1, EPN3, DDX46, PMEL, ENSG00000273701, TCN2, DNASE1, ZBTB12,
STRADA, LINC02912, ENSG00000226747, LMO7, PIP4K2B, AC005972.3, A2ML1, ABCA15P, IFI44, AC004854.2, CD163L1, MYL6, ENSG00000120341, MAPK1IP1L, RPS20P31, GLT8D1, ANKRD16, GRIK1, RAB26, CCNYL1, ENSG00000237864, ZNF451, EMC3, GPRC5D-AS1, TMCO6,
ATXN10, AASDHPPT, KMT2C, PIN4, NTHL1, TBC1D32, SLC26A1, OVOS2P, TTC36, PROS1, UNC80, TM4SF18, SLAIN2, FNBP1L, KIF3B, BNIP3P11, MMP25, ENSG00000237298, MIR9-3HG, AC130710.1, ZNF814, ACP6, JPH1, ZNF223, SEC22A,
KRTAP5-AS1, ZDHHC20, ATP6V0CP3, TMEM205, LINC02210, AQP4, TG, TSPOAP1-AS1, AC048383.1, WNT11, BTBD3-AS1, ENSG00000250910, ENSG00000279840, RPL35AP10, WBP11, LMBRD1, COA6-AS1, CYP4B1, TRAPPC2B, MACC1-AS1, ENSG00000232098, MATN1, ZNF106, MIR4502, RAB14,
AC026368.1, STX16-NPEPL1, C6orf136, PACS1, TRAK1, MPDZ, ARHGAP24, C5orf63, ENSG00000267827, SYT9-AS1, PTOV1, EXOSC10, ENSG00000232897, UBE2T, MOV10L1, PER3, HDLBP, PATZ1, PMPCB, TMEM184B, TFEC, RSRC2, CTPS2, LNPK, LINC02210-CRHR1,
ENSG00000254680, RAD54L, EPHX2, RAB5C, GSPT1, RNU6-321P, NEK9, RAB19, ATP2B4, AL109811.4, DCUN1D1, KDM5B, SEPTIN2, SYTL1, LOC100420680, TBCA, NME2, AGRN, RNF13, MROH8, CYGB, ENSG00000232406, AL162385.2, FAM230C, ENSG00000069712,
BOLA1, ACAA2, GABPB1, MIR4716, TMEM117, EXOC7, AIRN, AC068580.1, MIDEAS, AGGF1, HIPK1, FYB2, ATP5F1D, SHMT2, ROGDI, AL121655.1, CHTF18, NCDN, PCMTD1, ENSG00000231840, ENSG00000237054, FCSK, ACY1, PPDPFL, ENSG00000279482,
FMO2, EDC4, FOXB1, ENSG00000254367, ARMC10, RN7SKP248, ENSG00000267199, ENSG00000224312, CMC1P2, TMBIM1, AL122010.1, LPCAT2, CUL3, EVI5L, ARHGEF26, AXIN1, ATP8B1, ENSG00000224031, SLC25A23, ADIPOR2, TM2D3, RFESD, LAP3, MPHOSPH8, MOB3A,
SNCAIP-AS3, STRIP2, ESCO2, SHANK2, VPS51, ENSG00000224614, ZNF804B, CLN5, ENSG00000248641, LIN7B, LOC107984948, TIPARP, AC123595.1, NUPR1, PHYKPL, AL590723.1, TUB, ZNF761, AC254629.1, PLEKHG7, ANGEL1, FAM228B, ENSG00000264545, GDPD1, ENSG00000283000,
HBP1, RNU6-240P, DGAT1, MIR9-1HG, NAV3, PAPOLA, TAF10, USP1, FAAP20, SEPHS2, CXCL8, RPL19P14, HACE1, NDUFAF5, ZC2HC1A, RPL7P52, OXSM, DEPDC1-AS1, PDLIM3, EML3, RAB3IL1, PUS7, KCNT1, DUS1L, CEP15,
GLP2R, SAYSD1, MIR760, HOPX, ENSG00000265743, ZNF300P1, EMC9, PKN2, WWOX, CSRP1, STAMBPL1, MED8, CNOT4, ENSG00000232559, VCP, TRIM29, AC021594.2, ILRUN-AS1, ARL2, WDR19, IARS2, ENSG00000281584, PLEKHM3, MELTF, DBNDD1,
RXYLT1, PCBD2, AC016396.1, GNL3, RTEL1, NEIL3, LRRC9, ADCY9, EFCAB6-DT, LOC101927608, COPS3, RNF25, ACYP1, C3orf18, ESR1, ENSG00000277099, PIP4K2C, AC002044.1, MAP3K2, NFIC, SHC4, LACTB2-AS1, LINC02576, AC026462.4, ACIN1,
ENSG00000226856, CKAP5, RPL9P12, TPI1, TMPRSS11D, TENM3, ENSG00000230433, ZMIZ2, APAF1, SETBP1, PMAIP1, LRCH4, MED26, ENSG00000280232, NACA4P, SDHC, GTF2E2, BCAR3, RPL21P13, ALKBH3, MAST4, TREX1, PPP6C, MPZL1, ID2-AS1,
TAS1R1, AC010320.3, ZBTB35, NUP37, TLCD4, PSPH, ENSG00000267618, NPRL2, UNC93B1, DNAAF1, C3orf49, EIF4E1B, GPX1, PITX2, ZP1, ZSCAN10, TMEM184C, ENSG00000279372, MYL5, EIF4E, OMA1, ENSG00000234775, YPEL3, GNG12-AS1, UCKL1,
AC087393.2, LINC02280, PKM, RNU6-652P, ENSG00000240875, KHDRBS1, RNU6-32P, CHMP3, MAPK9-DT, HDAC3, LINC03122, MIR4252, XPA, RPL21P51, LINC02897, PPP1R27, LOC101929408, DAG1, RPS13P8, AP005264.4, MT-RNR2, VWA2, DLST, ENSG00000249057, ENSG00000261612,
DUS3L, MED31, RPL13A, ZNF395, HEATR6, MIR759, BTAF1, NAALADL2, ENSG00000255369, RNF103, PEX2, ENSG00000273724, RPS27AP19, AL160411.1, TRBV30, OSBPL9, IL13RA1, IFI27L2, ENSG00000232065, CFL2, CLPX, SBF1, SLC1A3, KRT3, ENSG00000258694,
SNORD87, MIR205HG, ZSCAN21, NSUN7, RN7SKP220, SLC44A4, FRAS1, P2RX7, PPP1R12C, SPNS1, AC119677.1, BACH1-IT1, AC010761.5, AC083836.1, ST8SIA1, AL139383.1, RNU6-196P, AC144450.1, ENSG00000279850, EIF1AX-AS1, AMZ2P1, AC015923.1, FBLN2, PIGA, NDUFC2,
UNC5B, ENSG00000230212, ALDH3B1, GNG10, RNU6-151P, RPS27P30, DLC1, RPL7AP4, CUL2, AL121790.2, ZC2HC1C, KNCN, HPGDS, ARHGEF12, TYW1, ENSG00000244541, AP001033.2, AC087620.1, CELF6, ENSG00000282885, NOCT, ENSG00000231441, JUNB, PPP4R3A, U2AF2,
LOC101927822, MEST, DCTN6, CDK1, DCAF10, SLC24A3-AS1, FIRRE, OSBPL8, WARS2, ZNF148, STPG3, CDIN1, CREB5, AC087672.1, AKAP7, TBX20, AC096577.1, AC015961.1, UQCRFS1, TRGC1, ZNF480, RPS3P2, MRPL15, TRAM1, HSP90AB1,
ENTREP3, RPL21P57, PSRC1, ENSG00000256591, SMAP2, MIPOL1, MOCS2, AC083801.2, PFN3, ADGRL2, APBB1, HYI, DEFB129, PEPD, RNF186, ENSG00000271002, ENSG00000224671, ENSG00000238189, BEND3, KAZALD1, CFLAR, PALM2AKAP2, SKAP1, CYB561D1, KIAA1671-AS1,
KLHL11, ASMER1, IZUMO4, MIA, AC002480.2, PDCD10, LINC02412, NHERF1, AL359710.1, SIGLEC15, AMDHD2, ENSG00000271361, MT-RNR1, ITFG1, SNORA63C, MIEF1, ENSG00000219758, AL137009.1, APLP1, ENSG00000251614, SNORD36A, AC010997.5, MPZL2, ENSG00000225521, CARD10,
BID, TXNDC12-AS1, ARRDC2, AC025271.3, LINC01671, ADRB1, PCNX2, SLC39A1, ENSG00000273782, RAMAC, AC007731.3, RPN1, SNN, C2orf92, RIOK1, ZNF830, VPS8, AC092941.2, TEX9, NIBAN1, ENSG00000278400, NLN, SCAND1, SLC37A4, CCR5,
CEL, BEAN1, SLC22A7, ABCA11P, THAP3, COCH-AS1, AC012409.1, EVPL, PCM1, SEMA4D, MIR1302-4, KRT18P46, HEMK1, PARK7P1, TSC22D3, FAM222A, SP110, NAB2, TMEM100, DPAGT1, INSL6, TBCB, LIMA1, ARHGEF26-AS1, PARAIL,
CARS2, ENSG00000275359, AC093277.1, CLEC12B, PSMB4, PPP1R13B, UBALD2, FAM3D, XRN1, STK4-DT, TCERG1, LINC01451, PTPRK, CUTALP, LRP4-AS1, POLM, TPI1P2, ADTRP, MIR5684, MTA1, TOR1B, FNBP1, PVT1, GALNT12, LAMA5-AS1,
RFC1, SEPTIN5, AC087749.2, MPP2, MIR324, LOC100422639, LINC01014, TRAPPC4, UBE2Q2P2, GLIS2-AS1, SLC36A2, C4BPA, ENSG00000282804, MAFK, PCDH10, AL139246.1, MCMBP, ANKRD13A, MID1IP1, FAT2, UAP1, GPATCH3, WNT10B, RCC2, NYAP1,
MAK16, ZNF74, C1orf210, MARF1, RPL26, USP43, LOC105370185, ENSG00000278966, LINC03048, CYP11A1, FLVCR1-DT, PARVA, SPAG4, VNN3P, RNU6-243P, NATD1, FAAP24, SLC4A4, AK7, ENSG00000253653, FGFBP3, LPCAT4, PTDSS2, YIPF6, ENSG00000168746,
ANO10, GHRLOS, SPTLC2, DENR, GAS2, AL132801.1, TPM4, LAMB2, PEX6, ZFYVE19, ST3GAL2, GULP1, MPP3, RN7SL371P, CARD19, PSMD9, CLIP2, ENSG00000279925, VEZT, MIR548AU, AKIRIN1, PLEKHG6, ENSG00000279361, PRIMA1, CENPS-CORT,
ELK1, NDUFA2, TMEM165, AK4, RNU7-1, POLR3H, MIR4782, BHLHE22-AS1, RNA5SP320, ENSG00000278773, FABP5P5, RALYL, TEP1, AL358072.1, AL731537.2, DPYD-AS1, AC096947.1, BMI1, WDR74, ITGB1-DT, TSR3, H4C1, RCE1, MED27, TBCEL,
SPINT1, PLCL1, COL23A1, PROSER3, PCSK6, COQ5, SLC6A9, DBP, THBS4-AS1, ZMYND15, AZGP1, GLB1, LMF1, ENSG00000272282, UTP3, SPMAP2, AC099521.1, PIF1, POLQ, SLC2A5, EAF2, ZBBX, TSLIG3B, AKT2, PEX19,
MAP4K4, CCP110, FADS2, GYS2, C9orf152, BLOC1S5, TTC7B-AS2, LRRC63, AC010761.4, SLC26A11, CTNND2, PTPN2, ENSG00000271380, PLPP3, KCNK2, BANP, CORIN-AS1, BARHL1, ENSG00000241975, NUDT4, FBXO38, CYB5R2, TIPRL, DLGAP4, ENSG00000257488,
QDPR, EIF4A2, MNT, CT62, RNF128, SPDEF, SLC31A2, ENSG00000233996, ENSG00000254119, ENSG00000253125, AC079866.2, LRRC75B, KRT42P, MIR1273C, ENSG00000280299, MTHFD1, PRKAG1, AKAP6, RNU6-296P, MOB3B, ABCB6, AATBC, ZDHHC18, ARID1B, UBE3C,
ERCC6, NAPA, AL139120.1, ENSG00000252409, ENSG00000230457, UBE2CP2, POMGNT1, NCAPG, CDC73, ENSG00000258051, WDR55, ZBTB9, COL14A1, LINC01895, RAB17, RPS6KB2, C8G, CDCP1, SUN2, RPS16, PALM2, YOD1, USF1, SYNJ1, GLYCTK,
SNX18, ENSG00000219619, BUD23, GNAI2, AC073651.1, OR5M6P, TLR1, SYCN, ZPR1, ENSG00000253669, GPC2, SULF2, PLCH1, ZDHHC1, ENSG00000270632, PTPDC1, UGT3A1, ENSG00000267280, DGUOK-AS1, CDS2, AC008764.5, LINC02724, RNF130, AC005162.2, SNX14,
MAML2, TRAF5, AC124944.1, CASTOR1, LOC100131496, SLC39A9, ERCC5, APLN, AP003501.1, ENSG00000242531, LINC02122, LUCAT1, BCL7B, ENSG00000237499, TRIM56, PDZRN3-AS1, C1orf116, PPM1H, WDPCP, PPP1R12A, TP53INP2, ENSG00000279174, B4GAT1, PHACTR4, AC005104.1,
ARMC7, HOMER2, KDM4C, KIF13A, FLCN, FTSJ3, RNF11, LHFPL1, LINC00929, LRP8, LINC01016, CLN8, EVC2, COPS6, LOC105373418, USP2, EXOC3L4, LINC01149, ENSG00000251450, ENSG00000254553, IRF2, TMEM109, MS4A6E, RABEP2, AC016885.2,
TMEM210, ARIH2OS, ABL2, ENSG00000256098, ENSG00000259301, SMAD5-AS1, ENSG00000249673, TRANK1, MIR4471, ANGPTL3, ZNF429, CRB1, LINC00689, ZNF532, EDDM13, PSMC2, C5orf47, ENSG00000225969, ESYT2, EEF1B2P8, SENP8, GTSF1, SLC35E3, AL807752.2, BZW2,
MARVELD3, EEF1A1P36, TOR1AIP1, LAG3, ACSF2, ENSG00000179420, ENSG00000270997, TAF6, FGF18, ENSG00000218976, CALCOCO2, DCTPP1, NLE1, LARP7P4, SYS1, SKIDA1, C7, CBL, ZNF581, DCAF17, SIRT6, F13A1, AC016229.2, AC027801.1, CD177,
GBP4, VWF, ENSG00000250349, SS18L2, SHF, ENSG00000266086, SH3RF1, AC003991.1, ENSG00000237336, SOS1, ENSG00000272508, MAPKAPK3, GSTZ1, ENSG00000254067, PPM1G, TRIM4, AC139887.1, LOC124906209, CHN1, SMPD4, ENSG00000258311, AL513523.4, SLC25A18, FLRT3, MYBPHL,
RPUSD4, RPL10A, AC034102.6, SLC35G2, SULT2B1, CSNK1G2, PDCD6IP, MYO19, BTN2A3P, LOC651644, ENSG00000224365, LOC105372710, CDKN1C, LATS2, MLLT6, KIAA2013, NDUFB5P1, GRK2, UQCR11, LIF-AS2, PIGF, MRPL44, RNU6-920P, ENSG00000278864, TAF4,
DENND2B, RN7SL577P, AP002478.2, DCP1A, DAO, ZW10, ARFRP1, ENSG00000283460, GNMT, AC105227.1, MFSD11, MUC20, AC012467.1, LINC02652, ENSG00000256248, TOR1AIP2, TMCC1, LGI1, PFKFB1, AC004257.1, AP005120.1, KYAT1, MSI1, SNORD70B, TXLNGY,
ZC3H18, USP13, GIHCG, AKR1B10, SMOX, KIFAP3, APC, LINC00426, CACNA1E, RPL34P22, CDIPTOSP, ENSG00000237953, PDSS1, SCN2A, ACSL5, ALS2CL, AC025162.2, TECR, SRFBP1, CCDC47, NFKB2, UGT2B4, RUFY2, RAP1GAP, ENSG00000262445,
SLC2A9-AS1, ATXN1, ACSS1, LUC7L2, MYO18A, ELAVL2, RNU1-96P, ENSG00000243402, ZP3, SYTL2, CLMP, ZNF350, HECW2-AS1, ATF5, LOC124900228, HERC1, CNOT1, ENSG00000280916, MRPL30, MRS2, BCL2L2-PABPN1, AC104695.4, RPL4, ENSG00000233403, PIK3R2,
CCNT1, AP002892.2, ZFHX3, CXCL16, SEMA6A, MAN1A1, CNTROB, COG2, EVA1C, SPIDR, CLEC1A, HAO2, CTNNA3, PPIL2, LINC00867, TPM3, CACNB3, ENSG00000278928, MIR645, SP100, PROX1-AS1, AP001025.1, PEX11B, GBP5, TRIM32,
ENSG00000248278, ENSG00000230313, SNHG7, RPL32P3, FDXR, ILKAP, MTHFR, SLC35A5, PSENEN, ENSG00000229016, SORL1, TXNIP, UGT2B26P, PHF13, ZNF320, ZCRB1, STK38, GNAT3, NBR1, TMOD2, ENSG00000271269, CASTOR3P, QTRT1, AC107926.1, ADO,
ZNF670, SPTAN1, FLNB, ENSG00000233885, RHBDD2, BLOC1S1, CGN, FDFT1, RIC8B, LRRCC1, TMEM185B, HLA-DPB2, MRI1, ENSG00000262222, ENSG00000242791, EMB, KRT2, CLECL1P, PHYH, RPGRIP1, LHX9, SSTR5-AS1, GRM1, ERICH1, PECR,
PLEKHH3, TMPRSS6, AL732292.2, AC006270.1, PLEKHA8, RUFY1, AL158152.2, ZBTB20-AS1, TFAP2A, LINC01791, PIK3CB, ENSG00000180867, PCGF2, SSBP4, PPFIA4, ZNF274, ENSG00000262730, NFIX, ENSA, RAB5IF, PLG, AL645608.8, JMJD7-PLA2G4B, KCNMB4, FBXW11P1,
VRK1, AC005757.1, FKBP1A, OAF, ENSG00000274777, PRPF4, DAB1, MIR4774, CD276, RNASE4, KIFC2, ADGRG1, ENSG00000230428, AGGF1P4, ENSG00000235028, ANTXR1, LETM2, DNMBP, BLTP2, MIR1286, TRMT2A, ESPL1, DUSP2, TARDBPP2, RMC1,
MAN1B1, BIRC7, CFAP251, VRTN, BNIPL, ANXA10, CNOT10, MICU3, HMOX2, KCTD2, FRS3, ENSG00000215483, HDHD3, ZNF302, SMARCA2, ONECUT2, THBS1, RPL21P21, AP4M1, FUT3, SGK3, NCAPD2, LINC01359, LINC02845, ENSG00000214581,
SSR1, PHYHIP, UBE2D2, ELANE, DUSP22, EFNA4-EFNA3, TTC4, UBE2H, CUTA, KMT2D, GUCY1B2, AKAP13, ENSG00000258465, PMEPA1, PLA2G6, AC013731.1, SPINDOC, TRIM14, GPR17, RPL19P4, CYB5R3, GEMIN5, DEK, ZNF672, SART3,
ABCC2, ZHX3, FCRL3, CASP8, ESRP2, LOC100421622, LOC124900212, SCARA5, ENSG00000233639, RNY1P10, ENSG00000235060, ENSG00000224616, AL357552.2, AC092067.1, CDIP1, ENSG00000225613, LINC01890, DGKB, ENSG00000213608, OSCP1, FAM50A, LINC01499, ZNF286A, LRRC3-DT, RNY4,
ATF7IP, KPNA3, ZNF700, LOC101927410, LUADT1, PRMT7, NRSN2-AS1, VDAC3, PELP1, AL031670.1, ENSG00000267265, IL5RA, ENSG00000276685, WWC1, ZNF138, AL132712.1, ALDH1L1-AS1, THBS3, RABEP1, LOC124904522, ASXL1, RPL21P67, ENSG00000237170, ACTN4, LINC02389,
AUH, ENSG00000257624, DENND1A, IL6R, AGK, RN7SL688P, LINC01431, ENSG00000269516, ENSG00000252787, AL596244.1, ZNF699, TONSL, LINC02292, ANKRD2, AC100810.3, DPPA4P2, DHRS11, RILPL1, ARHGAP12, TRIOBP, LRRN2, TOMM7, MIER3, ENSG00000223751, DAPK2,
HLA-L, GSTA1, ENSG00000253893, DGCR8, LINC00454, NCOR1, LYSMD3, CDC42SE1, ULBP1, TMEM242, DNAJC28, LOC102723971, TRIB1, PYGO1, SNRPB2, MADD-AS1, PRKCH, SNORD77B, MEPCE, XPNPEP1, ENSG00000267630, ANK2, GPA33, MT-ND1, COL1A1,
RPL35AP3, DNAH7, ENSG00000280186, PHACTR2, PAQR4, H4C3, BKGD, DYNLT1, ZFAND2B, RARA, ENSG00000244198, KLHDC7A, INTS6, YPEL5, FBXL6, ENSG00000235901, ZNG1E, WSB2, AC106795.3, FKTN, HOXB3, NOL4L, ENSG00000242326, RHBDF2, UGGT1,
FBXW5, ZNF547, ENSG00000260669, RPL21P99, ENSG00000225259, RILP, SAP30BP, USP32, VARS2, RNU4-75P, TTI2, EIF3D, MESP1, HOMER3, BCO2, ENTPD4, CBX6, SNX5, FBXW7, CSAD, MBLAC2, ENSG00000216364, ANXA3, MTERF4, COQ8B
